# intestinal lipid absorption

Organism: Danio rerio
Source: FishEnrichr library Phenotype GeneRIF Predicted zscore
Set type: genes predicted for the term from their co-expression with genes already linked to it

Genes (71):
- dlc (deltaC)
- gata5 (GATA binding protein 5)
- sec31a (SEC31 homolog A, COPII coat complex component)
- rdh1 (retinol dehydrogenase 1)
- gata6 (GATA binding protein 6)
- gatm (glycine amidinotransferase (L-arginine:glycine amidinotransferase))
- gja5b (gap junction protein, alpha 5b)
- paics (phosphoribosylaminoimidazole carboxylase, phosphoribosylaminoimidazole succinocarboxamide synthetase)
- hoxb1a (homeobox B1a)
- slc31a1 (solute carrier family 31 member 1)
- onecutl (one cut domain, family member, like)
- dhrs9 (dehydrogenase/reductase 9)
- slc30a10 (solute carrier family 30 member 10)
- duox (dual oxidase)
- leg1.1 (liver-enriched gene 1, tandem duplicate 1)
- st3gal7 (ST3 beta-galactoside alpha-2,3-sialyltransferase 7)
- foxa2 (forkhead box A2)
- myo5b (myosin VB)
- erbb3b (erb-b2 receptor tyrosine kinase 3b)
- igf2bp1 (insulin like growth factor 2 mRNA binding protein 1)
- krt8 (keratin 8)
- slco1d1 (solute carrier organic anion transporter family, member 1D1)
- gamt (guanidinoacetate N-methyltransferase)
- eepd1 (endonuclease/exonuclease/phosphatase family domain containing 1)
- hsd17b4 (hydroxysteroid 17-beta dehydrogenase 4)
- erbb3a (erb-b2 receptor tyrosine kinase 3a)
- gpx4a (glutathione peroxidase 4a)
- alcamb (activated leukocyte cell adhesion molecule b)
- hnf1ba (HNF1 homeobox Ba)
- mvp (major vault protein)
- slc3a2a (solute carrier family 3 member 2a)
- apoc1 (apolipoprotein C1)
- soat2 (sterol O-acyltransferase 2)
- gfpt1 (glutamine--fructose-6-phosphate transaminase 1)
- shbg (sex hormone-binding globulin)
- cyp2aa9 (cytochrome P450, family 2, subfamily AA, polypeptide 9)
- mttp (microsomal triglyceride transfer protein)
- tm4sf4 (transmembrane 4 L six family member 4)
- cdo1 (cysteine dioxygenase, type I)
- fzd7a (frizzled class receptor 7a)
- fabp2 (fatty acid binding protein 2, intestinal)
- ihha (Indian hedgehog signaling molecule a)
- slc34a2a (solute carrier family 34 member 2a)
- aldh8a1 (aldehyde dehydrogenase 8 family, member A1)
- anxa4 (annexin A4)
- csad (cysteine sulfinic acid decarboxylase)
- f10 (coagulation factor X)
- cers2b (ceramide synthase 2b)
- agt (angiotensinogen)
- cobl (cordon-bleu WH2 repeat protein)
- dio1 (iodothyronine deiodinase 1)
- cdx1b (caudal type homeobox 1 b)
- nherf1a (NHERF family PDZ scaffold protein 1a)
- npc1 (Niemann-Pick disease, type C1)
- cat (catalase)
- col14a1a (collagen, type XIV, alpha 1a)
- esr2b (estrogen receptor 2b)
- cd36 (CD36 molecule (CD36 blood group))
- myo1b (myosin IB)
- cldn15lb (claudin 15-like b)
- ttpa (tocopherol (alpha) transfer protein)
- pllp (plasmolipin)
- p2rx4a (purinergic receptor P2X, ligand-gated ion channel, 4a)
- fgf19 (fibroblast growth factor 19)
- lamb1a (laminin subunit beta 1a)
- cyp3a65 (cytochrome P450, family 3, subfamily A, polypeptide 65)
- tm4sf5 (transmembrane 4 L six family member 5)
- jag1a (jagged canonical Notch ligand 1a)
- foxa3 (forkhead box A3)
- gba2 (glucosylceramidase beta 2)
- slc2a2 (solute carrier family 2 member 2)
